Organism: Mus musculus
Source: MSigDB 2026.2.Mm, GO biological process

Members (7):
- Slc39a8 (solute carrier family 39 (metal ion transporter), member 8)
- Ifng (interferon gamma)
- Steap2 (six transmembrane epithelial antigen of prostate 2)
- Steap3 (STEAP family member 3)
- Lcn2 (lipocalin 2)
- Steap4 (STEAP family member 4)
- Iscu (iron-sulfur cluster assembly enzyme)

Gene set: GOBP_IRON_ION_IMPORT_ACROSS_PLASMA_MEMBRANE
iron ion import across plasma membrane
Exact source: GO:0098711
